Gene set: intranasal
Species: Homo sapiens
Database: Harmonizome dataset GeneRIF Biological Term Annotations
Set type: biological term
Association: gene-biological term associations from literature-supported statements describing functions of genes
Measurement: association by literature curation

Genes (10):
- TGFA (transforming growth factor alpha)
- GSTM1 (glutathione S-transferase mu 1)
- OXT (oxytocin/neurophysin I prepropeptide)
- CRP (C-reactive protein)
- INS (insulin)
- CHI3L1 (chitinase 3 like 1)
- APOE (apolipoprotein E)
- AVP (arginine vasopressin)
- GSTT1 (glutathione S-transferase theta 1)
- ACE2 (angiotensin converting enzyme 2)
